# StemCell_Ng08_33genes

Organism: Homo sapiens
Source: GeneSigDB
Tissue: Stem Cell
Study organism: Human
Platform: Illumina HumanWG 6 V1
Source paper: PMID 18332228, Table21

Table 2. Putative markers for undifferentiated MSCs and their differentiated progeny identified from ANOVA and post hoc analysis Genes with lineage-specific expression as shown in Figure 1. These putative markers were identified from ANOVA and post hoc analysis. All genes shown in this table have MSI more than 1000. Data are the normalized log intensity values for this analysis since it normalizes the signal in multiple replicates and accounts for variations in hybridization  scanning  and so on. This enables a direct comparison of expression across multiple samples carried out on different arrays  which is not always possible with MSI values.

Genes (33):
ISLR, CKB, ACSL1, TCF4, ENPP1, G0S2, DDIT4L, COL8A1, RAP2A, DKK1, OLFML2B, IL11, LRRC17, PMEPA1, RUNX1, SDC1, CMTM3, TGFB3, MASP1, CDKN2B, RASD1, CRYAB, ANKH, AEBP1, IVNS1ABP,
MFAP4, CAMK2N1, BGN, COL8A2, FOSB, AKR1C2, ADAMTS4, CLU
